Factor: TWIST1 (twist family bHLH transcription factor 1) (part 3 of 3)
Species: Homo sapiens
Database: GTRD 20.06
Method: at least one ChIP-seq meta-cluster of the factor in the promoter, -1000 to +100 bp from the transcription start site

Bound genes, continued:
NCEH1, NCKAP1, NCKAP5L, NCOA1, NCOA5, NCOA7, NCOR2, NDC1, NDRG1, NDRG2, NDST1, NDST3, NDUFA12, NDUFA5, NDUFA6, NDUFA6-DT, NDUFA8, NDUFAF3, NDUFAF5, NDUFB7, NDUFB9, NDUFC1, NDUFS2, NDUFV1, NDUFV1-DT,
NDUFV3, NEAT1, NECAB2, NECAB3, NECAP2, NECTIN3, NEDD4L, NEIL2, NEK1, NEK10, NEK2, NEK2-DT, NEK5, NEK7, NELFA, NELFB, NELFCD, NELFE, NEMP1, NENF, NEPRO-AS1, NEU1, NEU4, NEURL1, NEURL1-AS1,
NEURL2, NEURL4, NEXN, NFATC1, NFATC3, NFATC4, NFE2, NFE2L1, NFE2L1-DT, NFE2L3, NFIA-AS1, NFIB, NFIC, NFIX, NFKB1, NFKBID, NFS1, NFX1, NFYA, NHEG1, NHLH1, NHLRC2, NHSL3, NIBAN1, NIBAN2,
NIBAN3, NID2, NIFK, NIM1K, NINJ1, NIPA2, NIPAL1, NIPSNAP1, NIPSNAP2, NISCH, NIT2, NKAIN1, NKAIN4, NKIRAS1, NKPD1, NLGN2, NLN, NLRC5, NME1, NME1-NME2, NME2, NME7, NMRAL1, NMT1, NMT2,
NNT, NOC2L, NOCT, NOD2, NOL11, NOL3, NOL4, NOL4L, NOL8, NOMO1, NOMO2, NOMO3, NONO, NOP56, NOS1AP, NOX5, NPEPPSP1, NPHP3, NPHS1, NPLOC4, NPPA, NPR1, NPY2R, NQO1, NQO1-DT,
NQO2, NQO2-AS1, NR1D1, NR1D2, NR2F1, NR2F1-AS1, NR2F2-AS1, NR2F6, NR4A3, NRAV, NRBF2, NRBP1, NRCAM, NREP, NREP-AS1, NRG1, NRG2, NRG4, NRM, NRP1, NRP2, NRSN2, NRXN1, NSD2, NSD3,
NSFL1C, NSG2, NSMAF, NSMCE1, NSMCE1-DT, NSMF, NSUN3, NSUN6, NT5DC3, NTF3, NTHL1, NTMT1, NTN3, NTRK1, NTRK2, NTSR1, NUAK1, NUB1, NUBP2, NUBPL, NUCB2, NUDT1, NUDT15, NUDT19, NUDT4,
NUDT5, NUDT6, NUDT9, NUF2, NUMBL, NUP107, NUP188, NUP210, NUP54, NUP62, NUP93, NUTF2, NUTM2A-AS1, NXN, NXPE3, NXPH3, NYAP1, NYAP2, OARD1, OAS3, OAZ2, OAZ3, OBSCN-AS1, OBSL1, OCM,
ODAD1, ODAD4, ODC1, ODF2, ODR4, OGA, OGDH, OGFOD2, OGG1, OLA1, OLFM2, OLFML3, OLMALINC, OLR1, OMA1, OPN3, OR10J6P, ORAI1, ORC3, ORC6, ORMDL1, ORMDL2, ORMDL3, OS9, OSBP2,
OSBPL5, OSBPL6, OSBPL7, OSBPL9, OSGEP, OSGIN2, OST4, OSTM1, OTOF, OTUD7B, OTULIN, OTULIN-DT, OTULINL, OXCT1, P2RX6, P2RX7, P2RY12, P2RY6, P3H2, P3H2-AS1, P3H3, P3H4, P4HB, PAAF1, PACC1,
PACS1, PACSIN2, PAICS, PAIP2, PALB2, PALLD, PALMD, PALS2, PAM, PAMR1, PANK1, PANK2, PANO1, PARD3, PARD6B, PARL, PARM1-AS1, PARN, PARP1, PARP12, PARP16, PARP2, PARP3, PARP9, PAXIP1,
PAXIP1-DT, PBLD, PBX1, PBX2, PBX3, PC, PCAT19, PCBP3, PCBP4, PCDH1, PCDH17, PCDH18, PCDHA8, PCDHAC2, PCDHGB4, PCDHGC3, PCGEM1, PCGF1, PCGF2, PCGF5, PCID2, PCIF1, PCK2, PCLAF, PCLO,
PCNX1, PCNX2, PCOLCE, PCSK5, PCTP, PCYOX1, PCYOX1L, PCYT1A, PCYT2, PDCD10, PDCD2, PDCD2L, PDCD4, PDCD6, PDCL3, PDE11A, PDE3A, PDE4A, PDE4D, PDE5A, PDE7A, PDE7B, PDE8A, PDGFD, PDGFRA,
PDGFRB, PDHX, PDIA5, PDIK1L, PDK1, PDK4, PDLIM1, PDLIM2, PDLIM5, PDS5B, PDXDC1, PDXK, PDXP, PDXP-DT, PDZD11, PDZD2, PDZD7, PDZPH1P, PEAK1, PEAR1, PEDS1, PEDS1-UBE2V1, PELI3, PELO, PELO-AS1,
PEPD, PER3, PES1, PET117, PEX10, PEX11G, PEX13, PEX39, PEX5, PFDN1, PFKFB2, PFKM, PFN2, PGAM5, PGBD1, PGBD2, PGBD4, PGD, PGF, PGM1, PGM2, PGM3, PGP, PGPEP1, PHAX,
PHB1, PHF19, PHF20, PHF23, PHF7, PHKA1, PHKG1, PHKG2, PHLDB1, PHLPP1, PHRF1, PHTF2, PHYH, PHYHD1, PHYHIP, PHYHIPL, PI15, PI4KA, PIAS1, PIAS3, PIAS4, PIBF1, PICALM, PICART1, PID1,
PIERCE2, PIEZO1, PIF1, PIGG, PIGH, PIGQ, PIGU, PIGW, PIGX, PIK3AP1, PIK3C2A, PIK3IP1, PIK3R1, PIKFYVE, PIM2, PIN4, PIP4P1, PIP4P2, PISD, PISRT1, PITPNC1, PITPNM2, PITRM1, PITX1-AS1, PJA1,
PKD1, PKD1L2, PKD1P6, PKDCC, PKIA, PKM, PKMP3, PKP2, PKP3, PKP4, PLA2G4A, PLA2G4C, PLAC8, PLAT, PLAUR, PLBD2, PLCB4, PLCD3, PLCH1, PLCXD1, PLCXD2, PLD1, PLD6, PLEC, PLEKHA6,
PLEKHA8, PLEKHB1, PLEKHF2, PLEKHG2, PLEKHG5, PLEKHH1, PLEKHM1, PLEKHM1P1, PLEKHM3, PLEKHO1, PLIN4, PLLP, PLOD3, PLP2, PLPP3, PLPP6, PLPP7, PLPPR5, PLRG1, PLS3, PLTP, PLXDC1, PLXNA2, PLXNB2, PLXNC1,
PLXNC1-AS1, PLXND1, PMEL, PMP22, PMS1, PMS2P3, PMVK, PNKP, PNO1, PNPLA6, PNPLA7, PNPLA8, PNRC1, PNRC1-DT, POC5, PODNL1, POFUT2, POFUT3, POGK, POGLUT1, POLA2, POLD2, POLD3, POLD4, POLDIP3,
POLG, POLG2, POLK, POLL, POLM, POLQ, POLR1A, POLR1B, POLR1C, POLR2F-AS1, POLR2H, POLR2J3-UPK3BL2, POLR2K, POLR3A, POLR3C, POLR3G, POM121C, POMT2, PON2, POP4, POP7, POPDC2, POR, POT1, POU2F1,
PPA2, PPARA, PPAT, PPBPP2, PPCDC, PPFIA2-AS2, PPFIA3, PPFIBP2, PPHLN1, PPIA, PPID, PPIE, PPIF, PPIL1, PPIL2, PPM1A, PPM1J, PPM1K, PPM1K-DT, PPM1L, PPM1N, PPOX, PPP1CA, PPP1CC, PPP1R11,
PPP1R12B, PPP1R12C, PPP1R13B, PPP1R13B-DT, PPP1R16A, PPP1R16B, PPP1R18, PPP1R21, PPP1R26, PPP1R37, PPP1R3C, PPP1R3D, PPP2R1A, PPP2R1B, PPP2R2B, PPP2R3C, PPP2R5B, PPP2R5C, PPP3CA, PPP3CA-DT, PPP6R1, PPP6R2, PPP6R3, PPTC7, PRADC1,
PRAF2, PRAG1, PRCD, PRCP, PRDM10, PRDM2, PRDX5, PRELID2, PRELID3A, PRICKLE1, PRICKLE2, PRICKLE2-AS3, PRIM2, PRKAB1, PRKACB, PRKAG2, PRKAR1A, PRKAR2A-AS1, PRKCB, PRKCD, PRKCE, PRKCH, PRKCZ, PRKG2-AS1, PRMT2,
PRMT5, PRMT9, PROCR, PRORP, PROS1, PROSER3, PROX1, PROX1-AS1, PRPF18, PRPF40A, PRPF40B, PRPSAP2, PRR11, PRR13, PRR14, PRR16, PRR3, PRR36, PRR5, PRR5L, PRR7, PRRC1, PRRC2A, PRRC2B, PRRG3,
PRRT3-AS1, PRRX1, PRSS12, PRSS23, PRSS3, PRUNE2, PRXL2B, PSAP, PSD, PSD3-AS1, PSEN2, PSMA2, PSMA3, PSMD1, PSMD10, PSMD14-DT, PSMD3, PSMD8, PSMD9, PSME4, PSMG1, PSORS1C1, PSPH, PSRC1, PTBP1,
PTBP3, PTCD1, PTCD3, PTCH1, PTCSC3, PTDSS2, PTEN, PTGER2, PTGER4, PTGES3L, PTGES3L-AARSD1, PTGR2, PTGR3, PTGS2, PTK6, PTK7, PTMA, PTMS, PTP4A2, PTPA, PTPN1, PTPN12, PTPN13, PTPN14, PTPN18,
PTPN4, PTPRA, PTPRC-AS1, PTPRD, PTPRE, PTPRH, PTPRK, PTPRN, PTPRS, PTRH2, PTRHD1, PTTG1IP, PUM1, PUM2, PURA, PUS10, PUS3, PUS7, PVT1, PWP1, PWWP3A, PXMP4, PXYLP1, PYCR1, PYGO1,
PYURF, QARS1, QDPR, QPCTL, QPRT, R3HDM1, R3HDM4, RAB11FIP1, RAB14, RAB18, RAB26, RAB27A, RAB2A, RAB30, RAB30-DT, RAB31, RAB33A, RAB33B, RAB33B-AS1, RAB37, RAB39A, RAB3A, RAB3D, RAB3GAP2, RAB3IP,
RAB3IP-DT, RAB5B, RAB5IF, RAB6A, RAB9A, RABAC1, RABGAP1L, RABGAP1L-DT, RABGEF1, RABGEF1P2, RABGGTA, RABGGTB, RABL2B, RAC1, RAC2, RAC3, RACGAP1, RAD1, RAD51, RAD51B, RAD9A, RADIL, RAET1E, RAI14, RALB,
RALGAPA1, RALGAPA2, RALGDS, RAMAC, RAMP1, RANBP2, RANBP3, RANBP3-DT, RANGRF, RAP1A, RAP1B, RAP1GDS1, RAP2C, RAPGEF1, RAPGEF2, RAPGEF3, RAPGEF4, RAPGEF5, RAPGEFL1, RARA, RARS2, RASGRP3, RASIP1, RASL11B, RASSF3,
RASSF3-AS1, RASSF8, RAVER2, RBAK, RBAK-RBAKDN, RBFA, RBFOX2, RBIS, RBL1, RBM10, RBM15B, RBM18, RBM20, RBM22, RBM26, RBM27, RBM27-POU4F3, RBM3, RBM33, RBM34, RBM38, RBM39, RBM42, RBM5, RBM6,
RBMS1, RBMS3-AS2, RBMS3-AS3, RBP1, RBPJ, RBPJL, RC3H1, RC3H1-DT, RCAN1, RCBTB1, RCBTB2, RCC1, RCC1L, RCC2, RCCD1, RCHY1, RCN1, RCOR2, RD3, RDH10-AS1, RDH13, RDH5, RDUR, REPIN1, REPS2,
RER1, RERE, RETREG2, RETREG3, REV3L, REX1BD, REXO2, REXO5, RFC1, RFESD, RFFL, RFNG, RFX1, RFX2, RFX5, RGS2, RGS20, RGS3, RGS4, RGS5, RGS9, RGS9BP, RHBDD1, RHBDD2, RHBDF1,
RHOB, RHOBTB2, RHOBTB3, RHOC, RHOF, RIF1, RIGI, RIIAD1, RILP, RILPL2, RIMOC1, RIMS2, RIOK2, RIPOR1, RIPOR3, RIT1, RMC1, RMDN2, RMDN3, RMP24, RN7SK, RN7SKP114, RN7SKP12, RN7SKP125, RN7SKP175,
RN7SKP222, RN7SKP253, RN7SKP276, RN7SL120P, RN7SL2, RN7SL473P, RN7SL524P, RN7SL58P, RN7SL736P, RN7SL738P, RN7SL794P, RN7SL832P, RNA5SP109, RNA5SP113, RNA5SP119, RNA5SP146, RNA5SP152, RNA5SP19, RNA5SP21, RNA5SP283, RNA5SP30, RNA5SP362, RNA5SP379, RNA5SP89, RNASEH1,
RNASEH1-DT, RND3, RNF11, RNF111, RNF114, RNF115, RNF121, RNF123, RNF138P2, RNF139, RNF139-DT, RNF14, RNF141, RNF144B, RNF146, RNF149, RNF150, RNF166, RNF168, RNF19A, RNF216, RNF225, RNF24, RNF25, RNF32-DT,
RNF38, RNF4, RNF44, RNPEP, RNU1-132P, RNU1-38P, RNU1-89P, RNU4-18P, RNU4-40P, RNU4-41P, RNU4-55P, RNU4-88P, RNU4ATAC11P, RNU5F-1, RNU6-107P, RNU6-1105P, RNU6-1280P, RNU6-1291P, RNU6-188P, RNU6-335P, RNU6-341P, RNU6-380P, RNU6-394P, RNU6-433P, RNU6-469P,
RNU6-494P, RNU6-563P, RNU6-67P, RNU6-7, RNU6-714P, RNU6-842P, RNU6-920P, RNU6-92P, RNU6-951P, RNU6ATAC21P, RNU6ATAC32P, RNU7-127P, RNU7-96P, RNVU1-15, RNVU1-18, RNVU1-2, RNVU1-21, RNVU1-26, RNVU1-27, RNVU1-28, RNVU1-2A, RNVU1-34, RNVU1-6, RNY1P1, RNY4P18,
RO60, ROBO3, ROCK1, ROCK1P1, ROR2, RORA, RP1L1, RP9P, RPA3, RPGRIP1, RPGRIP1L, RPIA, RPL10, RPL10P15, RPL10P3, RPL12, RPL12P20, RPL18, RPL18A, RPL21P110, RPL23AP79, RPL23AP82, RPL26P22, RPL27A, RPL27P3,
RPL3, RPL31P25, RPL34P30, RPL36, RPL36AP14, RPL39L, RPL4, RPL5P16, RPL5P19, RPL5P24, RPL7L1, RPLP1, RPP38, RPP38-DT, RPRD2, RPRM, RPS15AP23, RPS15AP30, RPS15P2, RPS16, RPS19, RPS19BP1, RPS23P3, RPS26, RPS27A,
RPS27AP19, RPS29, RPS5P5, RPS6KA2, RPS6KC1, RPS8, RPS8P8, RPSAP31, RPSAP36, RPUSD4, RRAGC, RRAGC-DT, RRAS, RRP1B, RRP9, RRS1, RRS1-DT, RSL24D1, RSPH3, RSRC1, RSRP1, RSU1, RTL1, RTL5, RTL8B,
RTN4, RUBCN, RUFY3, RUFY4, RUNDC1, RUNDC3A, RUNX1T1, RUSC1, RWDD1, RWDD2A, RXRA, S100A1, S100A10, S100A11, S100A13, S100A16, S100A2, S100A3, S100A4, S100A6, S100B, S1PR2, SACM1L, SAMD11, SAMD13,
SAMD15, SAMD4A, SAMD7, SAMD8, SAMTOR, SAP30, SAP30-DT, SAP30BP, SAP30BP-AS1, SAPCD2, SARNP, SART3, SASH1, SAT2, SATB2, SAXO5, SBDS, SBF1, SBF2, SBNO2, SC5D, SCAANT1, SCAF1, SCAF4, SCAI,
SCAMP2, SCAMP5, SCAND3, SCAND3-AS1, SCAPER, SCARA5, SCARB1, SCARNA13, SCARNA16, SCARNA17, SCAT8, SCD, SCDAL, SCFD2, SCG5, SCG5-AS1, SCHIP1, SCMH1, SCMH1-DT, SCN1A, SCN3B, SCN7A, SCO1, SCRN1, SCRN2,
SCRN3, SCYL2, SDAD1, SDC1, SDC2, SDCCAG8, SDE2, SDHAF1, SDK2, SEC11C, SEC14L1, SEC22A, SEC22B, SEC23B, SEC24A, SEC24D, SEC61B, SEC63, SECISBP2L, SEH1L, SELENOH, SELENOS, SEMA3A, SEMA3C, SEMA3D,
SEMA6A, SEMA7A, SENP2, SENP6, SENP7, SEPTIN11, SEPTIN7P13, SEPTIN9, SERAC1, SERBP1, SERP1, SERPINB8, SERPINE1, SERPINI1, SERTAD2, SERTAD3, SERTAD3-AS1, SERTAD4, SESN1, SETD2, SETD5, SETD6, SETDB2, SETX, SEZ6L2,
SF3A3, SFI1, SFMBT1, SFPQ, SFR1, SFT2D2, SFTA1P, SFTPB, SFXN2, SGK1, SGK3, SGMS2, SGO2, SGSH, SGTA, SGTB, SH2B2, SH2B3, SH2D4A, SH2D6, SH3BGRL, SH3BP1, SH3BP4, SH3D19, SH3TC1,
SH3TC2, SHARPIN, SHB, SHBG, SHC1, SHC4, SHCBP1, SHF, SHISA4, SHISA5, SHMT1, SHOX2, SIAH1, SIGMAR1, SIL1, SIM2, SIN3A, SIPA1L1, SIPA1L3, SIRAL1, SIRAL2, SIRT6, SIX2, SIX4, SIX5,
SKA1, SKA2, SKAP2, SKIC2, SKIC8, SKIDA1, SKIL, SLBP, SLC10A4, SLC11A2, SLC12A8, SLC13A4, SLC14A1, SLC15A3, SLC15A4, SLC16A1, SLC16A10, SLC16A6, SLC17A2, SLC17A8, SLC19A2, SLC19A3, SLC1A3, SLC1A5, SLC22A11,
SLC22A4, SLC22A5, SLC22A7, SLC25A10, SLC25A12, SLC25A16, SLC25A19, SLC25A20, SLC25A24, SLC25A25, SLC25A26, SLC25A28, SLC25A30, SLC25A32, SLC25A34, SLC25A35, SLC25A36, SLC25A37, SLC25A38, SLC25A4, SLC25A44, SLC25A51, SLC26A11, SLC26A2, SLC26A6,
SLC27A1, SLC28A1, SLC29A1, SLC2A1, SLC2A11, SLC2A12, SLC2A14, SLC2A4RG, SLC34A2, SLC35B2, SLC35E1, SLC35E2B, SLC35F2, SLC36A2, SLC38A12, SLC38A2, SLC38A9, SLC39A11, SLC39A14, SLC3A1, SLC3A2, SLC44A1, SLC46A3, SLC48A1, SLC4A2,
SLC51B, SLC5A6, SLC60A1, SLC66A3, SLC6A2, SLC6A3, SLC6A6, SLC7A11, SLC7A5, SLC7A5P1, SLC7A8, SLC8A1, SLC8A2, SLC9A2, SLC9A5, SLC9B1, SLCO4C1, SLCO5A1, SLCO5A1-AS1, SLEAR, SLF1, SLF2, SLFN12, SLIT3, SLTM,
SLX9, SMAD1, SMAD3, SMAD4, SMAD7, SMAP1, SMARCA2, SMARCA4, SMARCB1, SMARCC1, SMARCD2, SMARCE1, SMC3, SMCO2, SMCR8, SMG1P3, SMG5, SMG6, SMIM14, SMIM14-DT, SMIM15, SMIM26, SMIM7, SMKR1, SMNDC1,
SMPD3, SMPD4, SMURF2, SMYD3, SMYD3-AS1, SNAI1, SNAI2, SNAI3, SNAP23, SNAP29, SNAP47, SNAPC5, SND1, SND1-IT1, SNHG1, SNHG10, SNHG16, SNHG20, SNHG25, SNHG32, SNHG5, SNHG7, SNHG8, SNORA17A, SNORA17B,
SNORA24, SNORA50C, SNORA70C, SNORA74, SNORD104, SNORD113-4, SNORD12C, SNORD14A, SNORD25, SNORD26, SNORD27, SNORD45C, SNORD46, SNORD48, SNORD55, SNORD56B, SNRK, SNRNP35, SNRPCP8, SNRPD2, SNRPE, SNUPN, SNW1, SNX1, SNX16,
SNX17, SNX18, SNX25P1, SNX29P2, SNX4, SNX6, SNX7, SNX8, SOCS3, SOCS3-DT, SOCS4, SOCS5, SOCS7, SOD2, SON, SORBS1, SORBS2, SORBS3, SORT1, SOS1, SOS2, SOX12, SOX2-OT, SOX9-AS1, SP7,
SPACA5, SPAG16, SPAG4, SPAG7, SPAG8, SPAG9, SPAST, SPATA1, SPATA2L, SPATA7, SPATS1, SPATS2, SPATS2L, SPDYE3, SPECC1, SPECC1-DT, SPEG, SPG11, SPG21, SPHK2, SPIN1, SPIN2A, SPIN2B, SPINK4, SPIRE1,
SPMAP2L, SPNS2, SPNS3, SPO11, SPOCK3, SPON2, SPOP, SPP1, SPPL2A, SPPL2B, SPPL3, SPRED2, SPRY4, SPRYD4, SPSB3, SPSB4, SPTAN1, SPTB, SQLE, SQLE-DT, SRCIN1, SRD5A3-AS1, SREBF1, SREBF2, SRI,
SRP19, SRP68, SRP9, SRPK3, SRRM2, SRRM2-AS1, SRRM3, SRRM4, SRRM5, SRRT, SRSF1, SRSF11, SRSF2, SRSF4, SRSF5, SRXN1, SSBP2, SSBP3, SSH1, SSH2, SSR1, SSR1P2, SSR3, SSR4, SSTR5,
SSTR5-AS1, ST20, ST20-MTHFS, ST3GAL1, ST3GAL5, ST3GAL6, ST6GALNAC2, ST6GALNAC4, ST7-OT4, ST7L, ST8SIA1, ST8SIA4, STAG1, STAG1-DT, STAG2, STAG3L5P, STAM, STAM-DT, STARD10, STARD3NL, STARD5, STAT1, STAT2, STAT4, STAU2,
STAU2-AS1, STC2, STEAP2, STEAP2-AS1, STIM2, STK10, STK11, STK16, STK17A, STK3, STK36, STK38, STK40, STKLD1, STON2, STOX2, STPG2, STRA6, STRADA, STRADB, STRN4, STUB1, STX11, STX17, STX18,
STX18-AS1, STX1A, STX3, STX6, STX7, STXBP1, STXBP5, STYX, STYXL1, SUB1, SUCLG2-DT, SUCO, SUFU, SUGCT, SUGP2, SULF2, SUMF2, SUMO2, SUN1, SUN2, SUPT3H, SUPT4H1, SUPT5H, SURF1, SURF2,
SV2A, SVEP1, SVIL, SVIL-AS1, SVIP, SVOP, SVOPL, SWI5, SYAP1, SYBU, SYCE2, SYCP2L, SYDE2, SYNC, SYNCRIP, SYNE1, SYNE2, SYNE3-AS1, SYNGR1, SYNM, SYNPO, SYNRG, SYPL1, SYS1, SYS1-DBNDD2,
SYT12, SYT5, SYT8, SYT9, SYTL2, SYVN1, SZRD1, TAC3, TACC2, TADA2A, TAF12, TAF13, TAF15, TAF1B, TAF2, TAF5, TAF5L, TAF6, TAF8, TAF9BP2, TAFA4, TAFAZZIN, TAGAP-AS1, TAGLN2, TAMALIN,
TAMM41, TANC1, TANC2, TANGO2, TANK, TAOK2, TARBP2, TARS3, TATDN1, TATDN2, TAX1BP1-AS1, TBC1D10A, TBC1D12, TBC1D14, TBC1D16, TBC1D17, TBC1D2, TBC1D22A, TBC1D24, TBC1D2B, TBC1D31, TBC1D32, TBC1D4, TBC1D5, TBC1D8-AS1,
TBCB, TBCC, TBCCD1, TBCD, TBK1, TBKBP1, TBL1XR1, TBX22, TBX6, TBXA2R, TCAF1, TCAIM, TCEA1, TCEA2, TCEAL9, TCEANC, TCERG1, TCF12, TCF25, TCF3, TCF4, TCF7L2, TCHP, TCIRG1, TCN2,
TCOF1, TCP11L1, TDH, TDP2, TDRD10, TDRKH, TDRKH-AS1, TEAD1, TEAD3, TECPR1, TECPR2, TECR, TEDC2-AS1, TEF, TELO2, TENM2, TENM3, TENT4A, TEP1, TERF1, TERF2, TESK2, TEX26-AS2, TEX261, TEX38,
TEX41, TEX50, TFAM, TFAP4, TFB1M, TFB2M, TFDP2, TFEB, TFIP11, TFPI, TGDS, TGFB1, TGFB2, TGFB3, TGFBI, TGFBR2, TGFBR3, TGIF1, TGILR, TH, TH2LCRR, THAP1, THAP10, THAP12, THAP2,
THAP4, THAP5, THAP6, THBS1, THEM4, THEM6, THEMIS2, THNSL1, THOC5, THOC6, THSD4, THY1, TIAM1, TIAM2, TIGAR, TILRLS, TIMCC, TIMM10, TIMM10B, TIMM17A, TIMM44, TIMM50, TIMM9, TIMP2, TJAP1,
TJP2, TK1, TK2, TKFC, TLCD1, TLE4, TLE5, TLE6, TLK2, TLL1, TLR1, TLR5, TLR6, TLR7, TM7SF2, TM9SF4, TMA16, TMA7B, TMC6, TMC7, TMCC2, TMCC3, TMED4, TMED5, TMED8,
TMEFF2, TMEM101, TMEM105, TMEM106B, TMEM106C, TMEM108, TMEM116, TMEM117, TMEM119, TMEM120B, TMEM123, TMEM126B, TMEM130, TMEM131L, TMEM132A, TMEM132B, TMEM134, TMEM135, TMEM147, TMEM147-AS1, TMEM14A, TMEM14B, TMEM14B-DT, TMEM161B, TMEM161B-DT,
TMEM165, TMEM18, TMEM18-DT, TMEM183A, TMEM184A, TMEM184C, TMEM191A, TMEM191C, TMEM198, TMEM200B, TMEM204, TMEM205, TMEM230, TMEM232, TMEM237, TMEM244, TMEM248, TMEM250, TMEM255B, TMEM256, TMEM259, TMEM268, TMEM274P, TMEM37, TMEM38A,
TMEM39A, TMEM39B, TMEM41B, TMEM42, TMEM45A, TMEM51, TMEM51-AS1, TMEM60, TMEM63A, TMEM63B, TMEM64, TMEM65, TMEM67, TMEM69, TMEM70, TMEM79, TMEM91, TMEM92-AS1, TMEM95, TMEM97, TMT1A, TMT1B, TMX4, TNC, TNFAIP2,
TNFRSF19, TNIP2, TNK2, TNNI2, TNPO1, TNPO2, TNRC6C, TNS1, TNS2, TNS3, TOGARAM1, TOGARAM2, TOM1L1, TOP1MT, TOP3A, TOP6BL, TOR1A, TOR1AIP1, TOR3A, TOR4A, TOX2, TP53BP1, TP53INP2, TP53RK, TP53TG1,
TP73, TPBG, TPCN1, TPD52L1, TPD52L2, TPGS2, TPI1, TPM1, TPR, TPRA1, TPRKB, TPST1, TPST2, TPT1, TRA2B, TRADD, TRAF3IP2, TRAF3IP2-AS1, TRAF4, TRAFD1, TRAJ27, TRAJ32, TRAJ48, TRAJ7, TRAPPC2,
TRAPPC2L, TRAPPC3, TRAPPC6A, TRAPPC9, TRAV35, TRBV12-2, TRD-AS1, TRERF1, TREX1, TRGV7, TRIB1, TRIB3, TRIL, TRIM2, TRIM29, TRIM32, TRIM37, TRIM47, TRIM52, TRIM56, TRIM59, TRIM59-IFT80, TRIM62, TRIM69, TRIM8,
TRIO, TRIOBP, TRIP10, TRIP4, TRIP6, TRIQK, TRIR, TRMT10A, TRMT11, TRMT44, TRMU, TRNAU1AP, TRO, TRPC6P7, TRPM1, TRPM8, TRPV2, TSACC, TSC22D1, TSC22D2, TSC22D4, TSEN15, TSEN34, TSKU, TSKU-AS1,
TSN, TSNARE1, TSPAN1, TSPAN10, TSPAN14, TSPAN3, TSPAN32, TSPAN33, TSPAN8, TSR2, TSTD2, TTBK2, TTC13, TTC28, TTC3, TTC39A, TTC41P, TTC7A, TTF2, TTI2, TTK, TTL, TTLL1, TTLL12, TTLL3,
TTLL6, TTLL7, TTPAL, TTYH2, TTYH3, TUBA3FP, TUBB4B, TUBG1, TUBG2, TUBGCP3, TUSC1, TUSC2, TUT7, TVP23B, TWIST1, TWSG1, TWSG1-DT, TXK, TXN, TXNDC12, TXNDC15, TXNDC9, TXNIP, TXNL4A, TXNRD1-AS1,
TXNRD2, TXNRD3, TYRP1, TYSND1, TYW1, U2AF2, UACA, UBA1, UBA2, UBA6, UBA6-DT, UBAC2, UBAC2-AS1, UBAP2, UBAP2L, UBC, UBE2D3, UBE2D4, UBE2F, UBE2F-SCLY, UBE2O, UBE2Q1, UBE2V1P4, UBE2Z, UBE3C,
UBE3D, UBFD1, UBIAD1, UBN1, UBN2, UBP1, UBQLN2, UBR1, UBR3, UBR5, UBR7, UBTD1, UBTF, UBXN2A, UCHL3, UCHL5, UCK2, UCP2, UFSP2, UGCG, UGGT1, UGGT2, UGP2, UHRF2, UICLM,
ULK4, UMAD1, UNC13A, UNC13D, UNC45A, UNC5B, UNC79, UNC80, UNC93B1, UNKL, UNKL-AS1, UPF3A, UPF3B, UPK2, UPK3B, UPP1, UQCRBP2, UQCRC2, UQCRFS1-DT, URB1, URGCP, URI1, URM1, UROD, USF1,
USF2, USHBP1, USP2, USP22, USP28, USP3, USP3-AS1, USP32, USP33, USP36, USP38, USP42, USP5, USP53, USP6NL, USP9X, USPL1, UTP14A, UTP25, UTP4, UTP6, UTRN, UVRAG, VAC14, VAMP8,
VANGL2, VAPB, VARS1, VASP, VAV2, VAX2, VCAM1, VCF1, VDAC3, VEPH1, VEZF1, VGLL3, VGLL4, VIPAS39, VIT, VKORC1, VLDLR, VLDLR-AS1, VMP1, VN1R12P, VOPP1, VPS11, VPS13C, VPS18, VPS26A,
VPS35, VPS37A, VPS37B, VPS45, VPS53, VPS72, VPS9D1, VRTN, VSTM2A, VWA5A, VWA5B2, VWA8, VXN, WARS2, WARS2-AS1, WASH3P, WASHC2C, WASHC2FP, WASHC3, WBP4, WDFY3, WDFY3-AS2, WDHD1, WDPCP, WDR1,
WDR12, WDR19, WDR20, WDR26, WDR3, WDR47, WDR5, WDR55, WDR5B, WDR7, WDR74, WDR75, WDR77, WDR81, WDR86, WDR86-AS1, WDR90, WDSUB1, WDTC1, WFDC1, WFDC21P, WIPF1, WIPF2, WIPI1, WIZ,
WNK2, WNT10A, WNT2B, WNT5A, WNT5B, WSB2, WSCD2, WSPAR, WTAP, WWC1, WWC2, WWTR1, XAF1, XIST, XNDC1N, XPC, XPNPEP1, XPNPEP2, XPO6, XPOT, XPR1, XRCC2, XRCC3, XRCC5, XXYLT1,
YAF2, YDJC, YIF1B, YJU2B, YKT6, YLPM1, YOD1, YTHDC1, YTHDF1, YWHAZ, Y_RNA, Z69720.1, Z82244.2, Z99572.1, ZBBX, ZBED3-AS1, ZBTB1, ZBTB10, ZBTB11-AS1, ZBTB18, ZBTB2, ZBTB20, ZBTB20-AS1, ZBTB24, ZBTB25,
ZBTB35, ZBTB37, ZBTB38, ZBTB42, ZBTB44-DT, ZC2HC1A, ZC2HC1C, ZC3H12A, ZC3H3, ZC3H4, ZC3H7B, ZCCHC2, ZCCHC24, ZCCHC4, ZDHHC12, ZDHHC13, ZDHHC14, ZDHHC16, ZDHHC1P1, ZDHHC22, ZDHHC24, ZDHHC9, ZEB1, ZEB2, ZEB2-AS1,
ZFAND1, ZFAND2A, ZFAND2A-DT, ZFAND5, ZFAND6, ZFAS1, ZFHX2, ZFHX3, ZFHX4, ZFHX4-AS1, ZFP1, ZFP36L1, ZFYVE16, ZGRF1, ZHX3, ZIC1, ZIC4, ZKSCAN5, ZKSCAN7P1, ZMAT3, ZMAT4, ZMIZ1-AS1, ZMYM4, ZMYM5, ZMYM6,
ZMYND19, ZMYND8, ZNF100, ZNF106, ZNF107, ZNF114, ZNF133, ZNF136, ZNF138, ZNF140, ZNF165, ZNF181, ZNF182, ZNF189, ZNF195, ZNF20, ZNF205, ZNF212, ZNF213, ZNF213-AS1, ZNF217, ZNF226, ZNF227, ZNF23, ZNF233,
ZNF235, ZNF25, ZNF25-DT, ZNF253, ZNF26, ZNF260, ZNF274, ZNF276, ZNF280B, ZNF282, ZNF286A, ZNF286B, ZNF3, ZNF317, ZNF331, ZNF333, ZNF341-AS1, ZNF354A, ZNF354C, ZNF358, ZNF367, ZNF37A, ZNF383, ZNF384, ZNF395,
ZNF407-AS1, ZNF41, ZNF417, ZNF423, ZNF428, ZNF431, ZNF436, ZNF436-AS1, ZNF443, ZNF451, ZNF460, ZNF462, ZNF48, ZNF491, ZNF496, ZNF503-AS1, ZNF524, ZNF567, ZNF568, ZNF576, ZNF587B, ZNF589, ZNF608, ZNF627, ZNF654,
ZNF66, ZNF669, ZNF672, ZNF675, ZNF680, ZNF682, ZNF696, ZNF704, ZNF706, ZNF708, ZNF711, ZNF721, ZNF724, ZNF730, ZNF740, ZNF747, ZNF747-DT, ZNF767P, ZNF768, ZNF77, ZNF770, ZNF775, ZNF778, ZNF787, ZNF79,
ZNF799, ZNF805, ZNF829, ZNF833P, ZNF850, ZNF850-DT, ZNF862, ZNF892, ZNFX1, ZNG1A, ZNG1E, ZNHIT1, ZNRF1, ZNRF2, ZNRF3, ZNRF3-AS1, ZP3, ZPR1, ZRANB3, ZSCAN16-AS1, ZSCAN18, ZSCAN23, ZSCAN29, ZSCAN31, ZSWIM4,
ZWILCH, ZXDC, ZYX, ZZZ3
